Organism: Homo sapiens
Source: DSigDB
Evidence: approved drug, PubChem bioassay activity

Targets (35):
- KCNA1 (potassium voltage-gated channel subfamily A member 1)
- KCNA10 (potassium voltage-gated channel subfamily A member 10)
- KCNA2 (potassium voltage-gated channel subfamily A member 2)
- KCNA3 (potassium voltage-gated channel subfamily A member 3)
- KCNA5 (potassium voltage-gated channel subfamily A member 5)
- KCNA6 (potassium voltage-gated channel subfamily A member 6)
- KCNA7 (potassium voltage-gated channel subfamily A member 7)
- KCNB1 (potassium voltage-gated channel subfamily B member 1)
- KCNB2 (potassium voltage-gated channel subfamily B member 2)
- KCNC1 (potassium voltage-gated channel subfamily C member 1)
- KCNC2 (potassium voltage-gated channel subfamily C member 2)
- KCNC3 (potassium voltage-gated channel subfamily C member 3)
- KCNC4 (potassium voltage-gated channel subfamily C member 4)
- KCND1 (potassium voltage-gated channel subfamily D member 1)
- KCND2 (potassium voltage-gated channel subfamily D member 2)
- KCND3 (potassium voltage-gated channel subfamily D member 3)
- KCNF1 (potassium voltage-gated channel modifier subfamily F member 1)
- KCNG1 (potassium voltage-gated channel modifier subfamily G member 1)
- KCNG2 (potassium voltage-gated channel modifier subfamily G member 2)
- KCNG3 (potassium voltage-gated channel modifier subfamily G member 3)
- KCNG4 (potassium voltage-gated channel modifier subfamily G member 4)
- KCNH1 (potassium voltage-gated channel subfamily H member 1)
- KCNH2 (potassium voltage-gated channel subfamily H member 2)
- KCNH5 (potassium voltage-gated channel subfamily H member 5)
- KCNH8 (potassium voltage-gated channel subfamily H member 8)
- KCNQ1 (potassium voltage-gated channel subfamily Q member 1)
- KCNQ2 (potassium voltage-gated channel subfamily Q member 2)
- KCNQ3 (potassium voltage-gated channel subfamily Q member 3)
- KCNQ4 (potassium voltage-gated channel subfamily Q member 4)
- KCNQ5 (potassium voltage-gated channel subfamily Q member 5)
- KCNS1 (potassium voltage-gated channel modifier subfamily S member 1)
- KCNS2 (potassium voltage-gated channel modifier subfamily S member 2)
- KCNS3 (potassium voltage-gated channel modifier subfamily S member 3)
- KCNV1 (potassium voltage-gated channel modifier subfamily V member 1)
- KCNV2 (potassium voltage-gated channel modifier subfamily V member 2)

Compound: Guanidine hydrochloride
